bicarbonate channel activity
Rattus norvegicus, Gene Ontology annotations

Enables the energy-independent facilitated diffusion of bicarbonate through a transmembrane aqueous pore or channel.

Identifier: GO:0160133
Synonyms: hydrogencarbonate channel activity
Parent terms: is a bicarbonate transmembrane transporter activity; is a channel activity
Aspect: molecular function
Evidence codes: IEA electronic annotation; ISO sequence orthology

Genes annotated directly (3):
- Best1 (bestrophin 1): enables, ISO
- Best4 (bestrophin 4): enables, IEA; ISO
- Best2 (bestrophin 2): enables, IEA; ISO
